# abnormal prolactin level

Organism: Mus musculus (genes given as human orthologs)
Source: Harmonizome dataset MPO Gene-Phenotype Associations
Set type: phenotype
Association: gene-phenotype associations from phenotyping studies of knockout mice
Measurement: association by various assays depending on phenotype

Genes (27):
- PGR (progesterone receptor)
- GHR (growth hormone receptor)
- PRLR (prolactin receptor)
- IRS2 (insulin receptor substrate 2)
- GHRHR (growth hormone releasing hormone receptor)
- GNRH1 (gonadotropin releasing hormone 1)
- NOS2 (nitric oxide synthase 2)
- LATS1 (large tumor suppressor kinase 1)
- ESR1 (estrogen receptor 1)
- PRL (prolactin)
- LHX3 (LIM homeobox 3)
- NPEPPS (aminopeptidase puromycin sensitive)
- NPC1 (NPC intracellular cholesterol transporter 1)
- UBE2Q1 (ubiquitin conjugating enzyme E2 Q1)
- ADCYAP1 (adenylate cyclase activating polypeptide 1)
- POU1F1 (POU class 1 homeobox 1)
- MARK2 (microtubule affinity regulating kinase 2)
- PROP1 (PROP paired-like homeobox 1)
- SOX2 (SRY-box transcription factor 2)
- DRD2 (dopamine receptor D2)
- SST (somatostatin)
- TRHR (thyrotropin releasing hormone receptor)
- INSM1 (INSM transcriptional repressor 1)
- LAMA2 (laminin subunit alpha 2)
- CORT (cortistatin)
- GABBR1 (gamma-aminobutyric acid type B receptor subunit 1)
- CYP19A1 (cytochrome P450 family 19 subfamily A member 1)

Link: http://www.informatics.jax.org/searches/Phat.cgi?id=MP:0003970
